EID1
Homo sapiens, miEAA, miRTarBase mature

microRNAs (17):
- hsa-miR-342-3p
- hsa-miR-4735-5p
- hsa-miR-1252-3p
- hsa-miR-4729
- hsa-miR-4639-3p
- hsa-miR-377-3p
- hsa-miR-4640-3p
- hsa-miR-138-5p
- hsa-miR-6798-3p
- hsa-miR-32-3p
- hsa-miR-5696
- hsa-miR-6838-3p
- hsa-miR-8485
- hsa-miR-603
- hsa-miR-4540
- hsa-miR-7161-3p
- hsa-miR-3646
